# Pneumoconiosis

Organism: Homo sapiens
Source: DisGeNET, curated associations
Class: Disease or Syndrome

Associated genes (14):
- H3-4 (H3.4 histone, cluster member): score 0.31; CTD; 1 papers
- TICAM1 (TIR domain containing adaptor molecule 1): score 0.31; CTD; 1 papers
- ACAN (aggrecan): score 0.30; CTD; 1 papers
- ATR (ATR checkpoint kinase): score 0.30; CTD; 1 papers
- CA1 (carbonic anhydrase 1): score 0.30; CTD; 1 papers
- CA3 (carbonic anhydrase 3): score 0.30; CTD; 1 papers
- IL4 (interleukin 4): score 0.30; CTD; 1 papers
- MDM4 (MDM4 regulator of p53): score 0.30; CTD; 1 papers
- OVGP1 (oviductal glycoprotein 1): score 0.30; CTD; 1 papers
- PTPRZ1 (protein tyrosine phosphatase receptor type Z1): score 0.30; CTD; 1 papers
- IL27RA (interleukin 27 receptor subunit alpha): score 0.30; CTD; 1 papers
- CDH23 (cadherin related 23): score 0.30; CTD; 1 papers
- TMPRSS3 (transmembrane serine protease 3): score 0.30; CTD; 1 papers
- HS3ST6 (heparan sulfate-glucosamine 3-sulfotransferase 6): score 0.30; CTD; 1 papers

UMLS: C0032273
